Tourette Syndrome
Homo sapiens, Enrichr library PhenGenI Association 2021

Set type: genes mapped to variants associated with a trait
Resource: https://www.ncbi.nlm.nih.gov/gap/phegeni

Genes (31):
CAMTA1 THSD7A WDR7 ATP9A LSAMP TRPC4 YWHABP1 COL27A1 LOC101928135 RPL6P18 SESN3 NPM1P10 VN2R3P ACOD1 PICALM PPARGC1A FNTAP1 MIR3194 HACE1 CYLC2 RPL7P44 CDC42P6 FGFR3P2 ZYG11AP1 POLR3B
HDGFL1 PHEX TMEM106B POU1F1 NECTIN1 LINC01122
